cardiovascular
Homo sapiens, Harmonizome dataset GeneRIF Biological Term Annotations

Set type: biological term
Association: gene-biological term associations from literature-supported statements describing functions of genes
Measurement: association by literature curation

Genes (556):
A1BG, ABCA1, ABCB1, ABCC5, ABCC9, ABCG1, ABCG8, ABO, ACE, ACE2, ACHE, ACKR5, ACP1, ACVR1C, ACVRL1, ADAM17, ADAM33, ADAMTS13, ADD1, ADH1B, ADH1C, ADIPOQ, ADIPOR1, ADIPOR2, ADM,
ADM2, ADORA1, ADRA2A, ADRA2C, ADRB1, ADRB2, AGER, AGT, AGTR1, AGTR2, AHSG, AKT1, ALB, ALDH2, ALPL, AMPD1, ANGPT1, ANGPT2, ANGPTL4, ANXA5, AOC3, APCS, APEX1, APLN, APLNR,
APOA1, APOA2, APOA4, APOA5, APOB, APOC3, APOE, APOH, APOL1, APP, ARG1, ATOX1, ATP6AP2, AVP, AXL, B2M, BBS4, BCL11B, BDNF, BGLAP, BGN, BMX, BRCA1, BRCA2, C3,
C5, CALCA, CAMP, CAMTA1, CAPN10, CAPN5, CARD8, CASR, CAT, CBS, CCL2, CCL21, CCL5, CCN2, CCR5, CD14, CD163, CD34, CD36, CD40, CD40LG, CD74, CDKN2B-AS1, CEBPA, CEBPB,
CES1, CETP, CFH, CHD7, CHGA, CHI3L1, CHIT1, CIITA, CLOCK, CNDP1, CNR1, CNR2, COL3A1, COL5A2, COMP, COMT, CORIN, CP, CPB2, CR1, CRH, CRP, CRTC2, CSF1, CST3,
CTSS, CX3CR1, CXCL12, CXCL16, CXCL5, CXCL8, CXCR4, CYBA, CYGB, CYP11B1, CYP11B2, CYP19A1, CYP1B1, CYP2C19, CYP2C9, CYP2D6, CYP2J2, CYP4A11, CYP4A22, DACH1, DBH, DDAH2, DEFB4A, DIP2A, DKK1,
DLL4, DOCK1, DPP4, DRD4, EDN1, EDN2, EDNRA, EDNRB, ELANE, ELN, ELOVL6, ENG, ENPP1, ENPP3, ENTPD1, EPAS1, EPHX2, EPO, EPOR, ESR1, ESR2, EVC, EVC2, F2, F2RL2,
F3, F5, F7, FAAH, FABP1, FABP2, FABP3, FABP4, FADS1, FADS2, FAS, FASLG, FBLN1, FBLN5, FBN1, FCGR2A, FCGR3B, FGA, FGB, FGF18, FGF21, FGF23, FGG, FMO3, FNDC5,
FTO, GALNT4, GAS6, GATA4, GBA1, GCG, GCHFR, GCKR, GCLC, GDF15, GGT1, GGT2P, GH1, GHRH, GHRL, GHSR, GIP, GIPR, GLA, GLP1R, GNA11, GNB3, GP6, GPER1, GPR107,
GPR143, GPT, GPX1, GPX3, GRK5, GSTA1, GSTM1, GSTT1, GYS1, HAMP, HBA1, HDAC1, HDAC2, HEY1, HEY2, HFE, HGF, HIF1A, HLA-DQB1, HLA-DRB1, HMGB1, HMOX1, HNF1A, HNRNPA1, HP,
HSD11B1, HSF1, HSPA4, HSPD1, HTR2A, HTR2C, ICAM1, IFNA1, IFNA2, IFNB1, IFNG, IGF1, IGF2, IGFBP1, IGFBP2, IGFBP3, IGFBP4, IGHE, IL10, IL15, IL18, IL18R1, IL18RAP, IL1A, IL1B,
IL1RN, IL24, IL33, IL33R, IL6, IL6R, INHBA, INS, INSIG2, IRS1, ITGA2, ITGA2B, ITGA5, ITGB3, ITLN1, JAK2, JAK3, KCNE1, KCNH2, KCNJ11, KCNJ5, KCNQ1, KDR, KIF6, KISS1R,
KIT, KL, KLF5, KRIT1, LCAT, LCN2, LDLR, LDLRAP1, LEP, LEPQTL1, LEPR, LILRB1, LIPG, LPA, LPL, LRP1, LRP6, LYZ, MAT1A, MB, MBL2, MCAM, MESP1, MFAP4, MGP,
MIA3, MIF, MIR132, MIR133A1, MIR146A, MIR155, MIR186, MIR208A, MIR21, MIR34A, MIR499A, MIRLET7A1, MMP1, MMP2, MMP26, MMP3, MMP8, MMP9, MPO, MSR1, MSRA, MSTN, MT1A, MTHFR, MTOR,
MTR, MTRR, MTTP, MYBPC2, NAALAD2, NAMPT, NEDD4L, NEWENTRY, NFE2L2, NFKB1, NGB, NGF, NISCH, NKX2-5, NMS, NMU, NOD2, NODAL, NOS1, NOS3, NOX4, NPC1, NPPA, NPPB, NPPC,
NPR1, NPR2, NPRL3, NPY, NQO1, NR1H3, NR3C1, NR3C2, NR4A2, NRG1, NRP1, NUP155, OLR1, OPRL1, ORAI1, P2RY12, PAPPA, PARL, PARP2, PCSK9, PDSS1, PEAR1, PECAM1, PEPD, PGF,
PHACTR1, PITX2, PLA2G10, PLA2G2A, PLA2G7, PLAT, PLAU, PLAUR, PLD3, PLTP, PNMT, PNPLA3, POMC, PON1, PON2, PPARA, PPARD, PPARG, PPARGC1A, PRCP, PRDX4, PRL, PROCR, PROS1, PTGDS,
PTGIR, PTGIS, PTGS1, PTGS2, PTH, PTPN1, PTPN11, PTPRM, PTX3, PYCR1, RAC1, RAMP1, RAP1GAP, RARRES2, RBP4, RETN, RIPK3, RLN2, RNLS, ROCK1, ROCK2, S100A12, S100A8, S100A9, S1PR1,
S1PR3, SAA1, SCARB1, SCN5A, SDC1, SELE, SELENOS, SELL, SELP, SERPIND1, SERPINE1, SHBG, SIGLEC1, SIGLEC12, SIRT1, SLC22A3, SLC22A5, SLC23A2, SLC27A1, SLC2A1, SLC2A2, SLC30A8, SLC4A5, SLC6A3, SLC6A4,
SMAD1, SMAD3, SMAD6, SOAT1, SOAT2, SOCS1, SOD1, SOD2, SOD3, SORT1, SOST, SOX2, SPP1, SREBF2, SST, STAT3, STAT4, STAT6, STC1, SULT1A1, SULT1A2, TBX1, TCF7L2, TFPI2, TGFB1,
TGFBR1, TGFBR2, TH, THBD, THBS4, THPO, TIMP1, TIMP2, TIMP4, TKT, TLR4, TM6SF2, TNC, TNF, TNFRSF11A, TNFRSF11B, TNFRSF1A, TNFRSF1B, TNFRSF6B, TNFSF10, TNFSF11, TNFSF12, TNIP2, TNNI3, TNNT2,
TP53COR1, TRAF1, TRIB3, TRPM7, TRPV1, TRPV2, TTN, TXN, UBIAD1, UCN, UCN2, UCP2, UCP3, UGT1A1, USF1, UTS2, UTS2R, VASP, VCAM1, VDR, VEGFA, VHL, VKORC1, VTN, VWF,
WNK1, WNT1, ZC3H12A, ZFHX3, ZFPM2, ZIC3
